Set: Tyrphostin AG 538 TTD 00011608
Species: Homo sapiens
Database: Enrichr library DSigDB
Set type: genes related to a drug: targets, kinase assay hits, perturbation signatures and literature links
Resource: http://tanlab.ucdenver.edu/DSigDB/DSigDBv1.0/

Genes (50):
ALOX15 ALPG ALPI ALPL APEX1 APLNR BAZ2B BLM CASP6 CBX1 CCR6 CYP1A2 CYP3A4 EGFR EHMT2 ESR1 EZH2 FEN1 GFER GRK2 HIF1A HPGD HSD17B10 HSP90AA1 KDM4A
KDM4E L3MBTL1 MBD2 MPHOSPH8 PAFAH1B2 PAFAH1B3 PAFAH2 PIN1 PLA2G7 POLB POLH POLI POLK PRMT1 PSIP1 RECQL RGS4 SENP6 SENP8 STK33 TRA UHRF1 USP2 VDR WRN
